EGR1 messenger RNA (EGR1 mRNA)
Therapeutic Target Database, clinical trial target

Gene: EGR1
Synonyms: EGR-1; AT225; Nerve growth factor-induced protein A; NGFI-A; Transcription factor ETR103; Transcription factor Zif268; Zinc finger protein 225; Zinc finger protein Krox-24
Class: mRNA target
Function: Transcriptional regulator. Recognizes and binds to the DNA sequence 5'-GCG(T/G)GGGCG-3'(EGR-site) in the promoter region of target genes (By similarity). Binds double-stranded target DNA, irrespective of the cytosine methylation status. Regulates the transcription of numerous target genes, and thereby plays an important role in regulating the response to growth factors, DNA damage, and ischemia. Plays a role in the regulation of cell survival, proliferation and cell death. Activates expression of p53/TP53 and TGFB1, and thereby helps prevent tumor formation. Required for normal progress through mitosis and normal proliferation of hepatocytes after partial hepatectomy. Mediates responses to ischemia and hypoxia; regulates the expression of proteins such as IL1B and CXCL2 that are involved in inflammatory processes and development of tissue damage after ischemia. Regulates biosynthesis of luteinizing hormone (LHB) in the pituitary (By similarity). Regulates the amplitude of the expression rhythms of clock genes: ARNTL/BMAL1, PER2 and NR1D1 in the liver via the activation of PER1 (clock repressor) transcription. Regulates the rhythmic expression of core-clock gene ARNTL/BMAL1 in the suprachiasmatic nucleus (SCN) (By similarity).

Drugs by highest clinical status
Phase 2: Brivoligide
